GO term: cell-cell contact zone
Species: Bos taurus
Database: Gene Ontology annotations
Description: Extended zone of intimate apposition between two cells containing one or more types of intercellular junctions, e.g., the intercalated disk of muscle.
Identifier: GO:0044291
Synonyms: cell cell contact zone
Parent terms: is a cell-cell junction
Child terms with annotated genes: intercalated disc (23)
Aspect: cellular component
Evidence codes: IBA biological aspect of ancestor; IEA electronic annotation; ISS sequence or structural similarity

Genes annotated directly (6):
- PKP4 (plakophilin 4): colocalizes with, ISS; IEA
- AJAP1 (adherens junctions associated protein 1): is active in, IBA | located in, IEA
- CADM4 (cell adhesion molecule 4): is active in, IBA | located in, IEA
- OPALIN (oligodendrocytic myelin paranodal and inner loop protein): is active in, IBA
- FLCN (folliculin): colocalizes with, ISS; IEA
- BLOC1S6 (biogenesis of lysosomal organelles complex 1 subunit 6): is active in, IBA; IEA

Genes annotated directly: located in, IEA (11):
NECTIN2, RAP2C, VCL, NECTIN3, FGFRL1, AHNAK, PECAM1, SCRIB, NECTIN1, GJA1, FLOT1

Further genes annotated to more specific terms (22):
KCNA5, PKP2, SPTBN4, ATP1B1, CDH2, DSC1, NRAP, JUP, CTNNA3, SCN5A, FHOD1, CXADR, SLC31A1, DSC2, FXYD1, GJA5, ITGB6, DES, SCN4B, SCN1A, PIK3CA, DSP
